Gene list: Oncocytoma, renal
Species: Homo sapiens
Database: Enrichr library DisGeNET
Set type: genes associated with a disease
Resource: https://www.disgenet.org

Genes (20):
- CCND1 (cyclin D1)
- PROS1 (protein S)
- ANPEP (alanyl aminopeptidase, membrane)
- S100A1 (S100 calcium binding protein A1)
- TXNRD1 (thioredoxin reductase 1)
- NPEPPS (aminopeptidase puromycin sensitive)
- PSAT1 (phosphoserine aminotransferase 1)
- ENPEP (glutamyl aminopeptidase)
- BNIP3L (BCL2 interacting protein 3 like)
- DLG2 (discs large MAGUK scaffold protein 2)
- KLK3 (kallikrein related peptidase 3)
- PLAG1 (PLAG1 zinc finger)
- RNPEP (arginyl aminopeptidase)
- EGLN2 (egl-9 family hypoxia inducible factor 2)
- DERL1 (derlin 1)
- FLCN (folliculin)
- MST1R (macrophage stimulating 1 receptor)
- PBRM1 (polybromo 1)
- BAP1 (BRCA1 associated deubiquitinase 1)
- HSD17B6 (hydroxysteroid 17-beta dehydrogenase 6)
